Relations of Homo sapiens HBD in curated interaction databases, through Pathway Commons

HBD interacts with APP (BioGRID) [PMID 21832049]; BCAR1 (IntAct/BioGRID) [PMID 28007913, 33001583]; BTNL9 (BioGRID) [PMID 33961781]; CD1B (BioGRID) [PMID 26186194]; CEACAM21 (BioGRID) [PMID 33961781]; CELA3B (BioGRID) [PMID 33961781]; CLEC4D (BioGRID) [PMID 34709727]; CORT (BioGRID) [PMID 33961781]; CRLF1 (BioGRID) [PMID 33961781]; CTSL (BioGRID) [PMID 34709727]; DKKL1 (BioGRID) [PMID 33961781]; DPP4 (BioGRID) [PMID 34709727]; EMD (BioGRID) [PMID 23443559]; ERBB3 (BioGRID) [PMID 24189400]; FCRL2 (BioGRID) [PMID 33961781]; FGF10 (BioGRID) [PMID 26186194]; FGF4 (BioGRID) [PMID 33961781]; FOXA1 (BioGRID) [PMID 27926873]; GDPD1 (IntAct/BioGRID) [PMID 26186194, 28514442, 33961781]; GOLGA2 (BioGRID) [PMID 35271311]; GOLGA7 (BioGRID) [PMID 33961781]; HBA1 (IntAct/BioGRID) [PMID 32296183]; HBA2 (IntAct/BioGRID) [PMID 32296183]; HBQ1 (IntAct/BioGRID) [PMID 25416956, 32296183]; HBZ (IntAct/BioGRID) [PMID 25416956, 32296183].
HBD interacts with HDAC6 (BioGRID) [PMID 35676659]; HLA-DPA1 (BioGRID) [PMID 26186194]; ICAM2 (BioGRID) [PMID 26186194]; IGSF8 (BioGRID) [PMID 26186194]; INSL6 (BioGRID) [PMID 33961781]; ITGAD (BioGRID) [PMID 33961781]; MATN2 (BioGRID) [PMID 33961781]; MCM2 (BioGRID) [PMID 25963833]; MERTK (IntAct/BioGRID) [PMID 35384245]; MICALL2 (BioGRID) [PMID 36307841]; MMP3 (BioGRID) [PMID 26186194]; MUC1 (BioGRID) [PMID 26186194]; MYC (BioGRID) [PMID 35013218]; MYCN (BioGRID) [PMID 35013218]; NLRP7 (BioGRID) [PMID 33838681]; NME4 (IntAct) [PMID 32814053]; NT5DC1 (BioGRID) [PMID 26186194]; NUFIP1 (BioGRID) [PMID 26186194]; NUP210P1 (BioGRID) [PMID 33961781]; PCDH20 (BioGRID) [PMID 33961781]; PCDHA9 (BioGRID) [PMID 33961781]; PLCZ1 (BioGRID) [PMID 26186194]; POMK (BioGRID) [PMID 26186194]; PRKN (BioGRID) [PMID 35256949, 35509820]; PRSS23 (BioGRID) [PMID 33961781].
HBD interacts with RPL32 (BioGRID) [PMID 33961781]; RPS27 (BioGRID) [PMID 33961781]; RYK (BioGRID) [PMID 33961781]; SCN3B (BioGRID) [PMID 33961781]; SDCBP (BioGRID) [PMID 33961781]; SERPINE2 (BioGRID) [PMID 33961781]; SGPL1 (BioGRID) [PMID 35271311]; SLAMF8 (BioGRID) [PMID 33961781]; SLC30A4 (BioGRID) [PMID 26186194]; SPDL1 (BioGRID) [PMID 30258100]; STAU1 (BioGRID) [PMID 36232890]; TNFSF8 (IntAct/BioGRID) [PMID 28514442, 33961781]; TOP3B (BioGRID) [PMID 34709727]; UPF3A (IntAct/BioGRID) [PMID 28514442, 33961781].
HBD is affected by heme (IntAct) [PMID 11307949, 14681455, 15449937].
HBD is in a complex with HBA1 (IntAct) [PMID 11307949, 14681455, 15449937]; HBA2 (IntAct) [PMID 11307949, 14681455, 15449937].